# PD183057

Organism: Homo sapiens
Source: Probes & Drugs

Targets (16):
- GABRA5 (gamma-aminobutyric acid type A receptor subunit alpha5): biochemical pActivity 8.4
- GABRA3 (gamma-aminobutyric acid type A receptor subunit alpha3): biochemical pActivity 8.96
- GABRB2 (gamma-aminobutyric acid type A receptor subunit beta2): biochemical pActivity 8.4
- GABRG1 (gamma-aminobutyric acid type A receptor subunit gamma1): biochemical pActivity 8.4
- GABRA6 (gamma-aminobutyric acid type A receptor subunit alpha6): biochemical pActivity 8.4
- GABRA4 (gamma-aminobutyric acid type A receptor subunit alpha4): biochemical pActivity 8.4
- GABRE (gamma-aminobutyric acid type A receptor subunit epsilon): biochemical pActivity 8.4
- GABRQ (gamma-aminobutyric acid type A receptor subunit theta): biochemical pActivity 8.4
- GABRD (gamma-aminobutyric acid type A receptor subunit delta): biochemical pActivity 8.4
- GABRB1 (gamma-aminobutyric acid type A receptor subunit beta1): biochemical pActivity 8.4
- GABRG3 (gamma-aminobutyric acid type A receptor subunit gamma3): biochemical pActivity 8.4
- GABRG2 (gamma-aminobutyric acid type A receptor subunit gamma2): biochemical pActivity 8.96
- GABRP (gamma-aminobutyric acid type A receptor subunit pi): biochemical pActivity 8.4
- GABRB3 (gamma-aminobutyric acid type A receptor subunit beta3): biochemical pActivity 8.96
- GABRA1 (gamma-aminobutyric acid type A receptor subunit alpha1): biochemical pActivity 8.96
- GABRA2 (gamma-aminobutyric acid type A receptor subunit alpha2): biochemical pActivity 9.0
